# negative regulation of neuron apoptotic process

Organism: Caenorhabditis elegans
Source: Gene Ontology annotations
Aspect: biological process
Evidence codes: IBA biological aspect of ancestor

Any process that stops, prevents, or reduces the frequency, rate or extent of cell death by apoptotic process in neurons.

Genes annotated directly (3):
- tag-120 (Transmembrane BAX inhibitor motif-containing protein 4): involved in, IBA
- xbx-6 (Protein lifeguard 1-like): involved in, IBA
- Y42H9AR.2 (Protein lifeguard 2): involved in, IBA

Identifier: GO:0043524
Synonyms: down regulation of neuron apoptosis; down-regulation of neuron apoptosis; downregulation of neuron apoptosis; negative regulation of programmed cell death, neurons
Parent terms: is a negative regulation of apoptotic process; is a regulation of neuron apoptotic process
Regulates: negatively regulates neuron apoptotic process
